GO term: abducens nucleus development
Species: Macaca mulatta
Database: Gene Ontology annotations
Description: The process whose specific outcome is the progression of the abducens nucleus over time, from its formation to the mature structure.
Identifier: GO:0021742
Parent terms: is a neural nucleus development; part of pons development
Aspect: biological process
Evidence codes: IEA electronic annotation

Genes annotated directly (1):
- ATF2 (activating transcription factor 2): involved in, IEA
